Parkinson Disease, Secondary Vascular
Homo sapiens, DisGeNET, all sources

UMLS: C0751414
Class: Disease or Syndrome

Score 0.3 or more (12):
BCHE, CNR2, GDNF, NOS2, PRKN, ABCB1, PON1, RGS2, SHH, TFAM, ATP13A2, FMC1
